Smad4 (SMAD family member 4) (part 2 of 4)
Mus musculus, TFLink, small- and large-scale evidence

Targets, continued:
Gm17268, Gm17617, Gm19426, Gm19684, Gm20390, Gm20403, Gm20422, Gm20441, Gm20449, Gm20458, Gm20517, Gm20518, Gm20521, Gm20604, Gm20661, Gm20695, Gm20696, Gm20715, Gm21411, Gm21738, Gm21974, Gm21981, Gm21985, Gm21992, Gm2237,
Gm26620, Gm26920, Gm26938, Gm26965, Gm27021, Gm28036, Gm28043, Gm28047, Gm28051, Gm28539, Gm28557, Gm28778, Gm29394, Gm29427, Gm29609, Gm2a, Gm3411, Gm3604, Gm3625, Gm37988, Gm42791, Gm42878, Gm42906, Gm42957, Gm43302,
Gm43552, Gm43720, Gm43738, Gm44503, Gm49342, Gm49486, Gm5113, Gm5148, Gm525, Gm527, Gm5444, Gm5447, Gm5468, Gm5475, Gm5617, Gm6034, Gm6658, Gm7008, Gm8113, Gm826, Gm973, Gm9776, Gm9903, Gm9925, Gm9936,
Gm9949, Gm9958, Gm9978, Gmcl1, Gmds, Gmeb1, Gmeb2, Gmfb, Gmfg, Gmip, Gmnn, Gmppb, Gmpr, Gmpr2, Gmps, Gna11, Gna12, Gna13, Gna15, Gnai1, Gnai2, Gnai3, Gnaq, Gnas, Gnaz,
Gnb1, Gnb1l, Gnb2, Gnb3, Gnb4, Gne, Gng10, Gng2, Gng5, Gng7, Gng8, Gngt2, Gnl1, Gnl2, Gnl3, Gnl3l, Gnpat, Gnpda1, Gnpda2, Gnpnat1, Gnptab, Gnptg, Gns, Golga1, Golga3,
Golga4, Golga5, Golga7, Golgb1, Golim4, Golm1, Golm2, Golph3, Golph3l, Golt1b, Gon7, Gopc, Gorasp1, Gorasp2, Gosr1, Gosr2, Got1, Got2, Gpaa1, Gpalpp1, Gpank1, Gpat4, Gpatch1, Gpatch11, Gpatch2,
Gpatch2l, Gpatch3, Gpatch4, Gpatch8, Gpbp1, Gpbp1l1, Gpc1, Gpc2, Gpc3, Gpc4, Gpcpd1, Gpd1l, Gpd2, Gpha2, Gphn, Gpi1, Gpihbp1, Gpld1, Gpn2, Gpn3, Gpr107, Gpr108, Gpr132, Gpr137, Gpr137c,
Gpr146, Gpr149, Gpr153, Gpr155, Gpr156, Gpr160, Gpr171, Gpr173, Gpr174, Gpr176, Gpr180, Gpr19, Gpr20, Gpr27, Gpr35, Gpr37l1, Gpr39, Gpr4, Gpr63, Gpr68, Gpr83, Gpr85, Gprasp1, Gprasp3, Gprc5b,
Gprc5c, Gprc6a, Gprin1, Gprin3, Gps1, Gps2, Gpsm1, Gpsm2, Gpsm3, Gpt2, Gpx1, Gpx3, Gpx4, Gpx8, Gramd1a, Gramd1b, Gramd2a, Gramd2b, Gramd4, Grap, Grb10, Grb14, Grb2, Grcc10, Grem1,
Grhl1, Grhl3, Grhpr, Gria2, Grid1, Grik2, Grik4, Grik5, Grin3a, Grip2, Gripap1, Grk2, Grk3, Grk4, Grk5, Grk6, Grm2, Grm8, Grn, Grpel1, Grpel2, Grsf1, Grtp1, Grwd1, Gsap,
Gsc, Gsdme, Gse1, Gsk3a, Gsk3b, Gskip, Gsn, Gspt1, Gss, Gstcd, Gstk1, Gstm1, Gstm2, Gstm4, Gstm7, Gsto1, Gsto2, Gstp1, Gstp3, Gstt2, Gstt3, Gstz1, Gtf2a1, Gtf2a1l, Gtf2a2,
Gtf2b, Gtf2e2, Gtf2f1, Gtf2f2, Gtf2h1, Gtf2h2, Gtf2h3, Gtf2h4, Gtf2h5, Gtf2i, Gtf2ird1, Gtf2ird2, Gtf3a, Gtf3c1, Gtf3c2, Gtf3c3, Gtf3c4, Gtf3c5, Gtf3c6, Gtpbp2, Gtpbp3, Gtpbp4, Gtpbp6, Gtpbp8, Gtse1,
Gucd1, Gucy1a2, Gucy1b1, Guf1, Guk1, Gulo, Gxylt1, Gyg1, Gys1, Gzf1, H13, H19, H1f10, H1f2, H1f3, H1f4, H1f5, H1f8, H2-DMb2, H2-Ob, H2-Q10, H2-Q4, H2-Q6, H2-T10, H2-T22,
H2-T24, H2ac11, H2ac13, H2ac15, H2ac18, H2ac20, H2ac22, H2ac23, H2ac4, H2ac6, H2ac7, H2ac8, H2ax, H2az1, H2az2, H2bc18, H2bc21, H2bc4, H2bc7, H2bc9, H3-3a, H3c1, H3c2, H4c1, H60b,
Habp4, Hacd1, Hacd2, Hacd3, Hace1, Hacl1, Hadh, Hadha, Hadhb, Hagh, Haghl, Hap1, Harbi1, Hars1, Hars2, Has3, Haspin, Hat1, Haus1, Haus2, Haus3, Haus4, Haus5, Haus6, Haus8,
Hax1, Hbegf, Hbp1, Hbs1l, Hcar2, Hccs, Hcfc1, Hcfc1r1, Hcfc2, Hck, Hcls1, Hcn3, Hcn4, Hcrtr1, Hcst, Hdac1, Hdac10, Hdac11, Hdac4, Hdac5, Hdac7, Hdac8, Hdac9, Hddc2, Hddc3,
Hdgf, Hdgfl2, Hdgfl3, Hdhd2, Hdhd3, Hdhd5, Hdlbp, Heatr1, Heatr5a, Heatr5b, Heatr6, Hebp1, Hebp2, Heca, Hectd1, Hectd2, Hectd3, Hectd4, Hecw2, Heg1, Helb, Hells, Helq, Helz, Hemk1,
Hemk2, Hepacam2, Heph, Herc1, Herc2, Herc3, Herc6, Herpud1, Herpud2, Hes1, Hes5, Hes6, Hexa, Hexb, Hexd, Hexim1, Hexim2, Hey2, Heyl, Hgd, Hgf, Hgfac, Hgs, Hgsnat, Hhex,
Hhip, Hibadh, Hibch, Hic1, Hic2, Hid1, Hif1a, Hif1an, Hif3a, Higd1a, Higd2a, Hikeshi, Hilpda, Hinfp, Hint1, Hint2, Hint3, Hip1, Hip1r, Hipk1, Hipk2, Hipk3, Hira, Hirip3, Hist1h2ap,
Hivep1, Hivep2, Hivep3, Hjurp, Hk1, Hk2, Hkdc1, Hlcs, Hlf, Hltf, Hmbox1, Hmbs, Hmces, Hmcn1, Hmg20a, Hmg20b, Hmga1, Hmga2, Hmgb1, Hmgb2, Hmgcl, Hmgcr, Hmgcs1, Hmgn1, Hmgn2,
Hmgn5, Hmgxb3, Hmgxb4, Hmmr, Hmox1, Hmox2, Hmx1, Hmx3, Hnrnpa0, Hnrnpa1, Hnrnpa2b1, Hnrnpa3, Hnrnpab, Hnrnpc, Hnrnpd, Hnrnpdl, Hnrnpf, Hnrnph1, Hnrnph2, Hnrnph3, Hnrnpk, Hnrnpl, Hnrnpll, Hnrnpm, Hnrnpr,
Hnrnpu, Hnrnpul1, Hnrnpul2, Hoga1, Homer1, Homer2, Homer3, Homez, Hook1, Hook2, Hook3, Hopx, Hoxa1, Hoxa2, Hoxa3, Hoxa4, Hoxa5, Hoxa7, Hoxb1, Hoxb4, Hoxb5, Hoxc13, Hoxd8, Hp1bp3, Hpca,
Hpcal1, Hpdl, Hpf1, Hpn, Hps3, Hps4, Hps5, Hps6, Hr, Hras, Hrct1, Hrh1, Hrh3, Hrob, Hs1bp3, Hs2st1, Hs3st2, Hs3st4, Hs3st5, Hs6st1, Hsbp1, Hsd11b1, Hsd17b11, Hsd17b12, Hsd17b14,
Hsd17b4, Hsd17b7, Hsd17b8, Hsd3b7, Hsdl1, Hsf1, Hsf2, Hsf2bp, Hsf3, Hsf4, Hsp90aa1, Hsp90ab1, Hspa13, Hspa14, Hspa1a, Hspa1l, Hspa2, Hspa4, Hspa4l, Hspa5, Hspa8, Hspa9, Hspb1, Hspb2, Hspb9,
Hspbap1, Hspbp1, Hspd1, Hspe1, Hspg2, Hsph1, Htatsf1, Htr1b, Htr3a, Htr6, Htra1, Htra2, Hunk, Hus1, Huwe1, Hyal1, Hyal2, Hyal3, Hycc1, Hycc2, Hyi, Hykk, Hyou1, Iah1, Iars1,
Iars2, Iba57, Ibtk, Ica1, Icam1, Icam2, Ice1, Ice2, Icmt, Icosl, Id1, Id2, Id3, Id4, Idh1, Idh3b, Idh3g, Idnk, Ido2, Ids, Idua, Ier2, Ier3, Ier3ip1, Ier5,
Ier5l, Iffo1, Ifi204, Ifi208, Ifi27, Ifi27l2a, Ifi30, Ifi35, Ifit2, Ifit3b, Ifitm10, Ifitm2, Ifitm3, Ifitm5, Ifitm7, Ifna7, Ifnar1, Ifngr1, Ifnlr1, Ifrd1, Ifrd2, Ift122, Ift140, Ift172, Ift20,
Ift22, Ift25, Ift27, Ift38, Ift46, Ift52, Ift54, Ift56, Ift57, Ift70a1, Ift70a2, Ift70b, Ift80, Ift88, Iftap, Igbp1, Igdcc3, Igf1r, Igf2bp1, Igf2bp2, Igf2bp3, Igf2r, Igfbp2, Igfbp4, Igfbp5,
Igfbp6, Ighmbp2, Ighv1-67, Ighv8-2, Igkv2-137, Iglv3, Igsf11, Igsf3, Igsf8, Igsf9, Iigp1, Ik, Ikbip, Ikbkb, Ikbkg, Ikzf5, Il10, Il10ra, Il10rb, Il11ra1, Il15ra, Il16, Il17f, Il17rb, Il17rc,
Il17rd, Il18r1, Il1r2, Il1rap, Il20rb, Il21, Il22ra1, Il23a, Il2ra, Il2rb, Il2rg, Il33, Il3ra, Il4i1, Il4ra, Il6st, Il7r, Il9, Ildr1, Ildr2, Ilf2, Ilf3, Ilk, Ilkap, Ilrun,
Immp1l, Immp2l, Immt, Imp3, Imp4, Impa1, Impa2, Impact, Impdh1, Impdh2, Inafm1, Inafm2, Inava, Inca1, Incenp, Inf2, Ing1, Ing2, Ing3, Ing4, Ing5, Inha, Inhca, Inip, Inka1,
Inka2, Ino80, Ino80b, Ino80c, Ino80d, Ino80e, Inpp4a, Inpp4b, Inpp5a, Inpp5d, Inpp5e, Inpp5f, Inpp5k, Inppl1, Insc, Insig1, Insig2, Insl6, Insm1, Insr, Ints1, Ints10, Ints11, Ints12, Ints13,
Ints14, Ints3, Ints4, Ints5, Ints7, Ints8, Ints9, Invs, Ip6k1, Ip6k2, Ipcef1, Ipmk, Ipo11, Ipo13, Ipo4, Ipo5, Ipo7, Ipo8, Ipo9, Ipp, Ippk, Iqank1, Iqcb1, Iqcc, Iqce,
Iqcg, Iqch, Iqck, Iqgap1, Iqgap2, Iqgap3, Iqsec1, Irag1, Irak1, Irak1bp1, Irak2, Irak3, Irak4, Ireb2, Irf1, Irf2, Irf2bp1, Irf2bp2, Irf2bpl, Irf3, Irf6, Irf8, Irf9, Irgm1, Irgm2,
Irgq, Irs1, Irs2, Irx1, Irx2, Irx3, Irx5, Irx6, Isca1, Isca2, Iscu, Isg20l2, Isl1, Ism2, Ist1, Isy1, Isyna1, Itch, Itfg1, Itga1, Itga10, Itga2, Itga2b, Itga3, Itga4,
Itga5, Itga6, Itga7, Itga8, Itga9, Itgav, Itgb1, Itgb1bp1, Itgb2, Itgb3, Itgb3bp, Itgb4, Itgb7, Itih1, Itk, Itm2b, Itpa, Itpk1, Itpkb, Itpkc, Itpr1, Itpr3, Itprid2, Itprip, Itpripl2,
Itsn1, Itsn2, Ivd, Ivns1abp, Izumo1r, Izumo2, Izumo4, Jade1, Jade2, Jade3, Jag1, Jag2, Jagn1, Jak1, Jak2, Jak3, Jakmip1, Jakmip2, Jam2, Jarid2, Jazf1, Jcad, Jdp2, Jkamp, Jmjd1c,
Jmjd4, Jmjd6, Jmjd8, Josd1, Josd2, Jph1, Jpt1, Jpt2, Jtb, Jun, Junb, Jup, Kalrn, Kank2, Kank4, Kansl1, Kansl1l, Kansl2, Kansl3, Kat14, Kat2a, Kat2b, Kat5, Kat6a, Kat6b,
Kat7, Kat8, Katna1, Katnal1, Katnal2, Katnb1, Katnbl1, Katnip, Kazald1, Kazn, Kbtbd12, Kbtbd2, Kbtbd3, Kbtbd4, Kbtbd6, Kbtbd7, Kbtbd8, Kcmf1, Kcna2, Kcna3, Kcna4, Kcnab2, Kcnab3, Kcnb1, Kcnc1,
Kcnc2, Kcnc4, Kcne3, Kcng3, Kcng4, Kcnh1, Kcnh2, Kcnh3, Kcnh4, Kcnh6, Kcnh8, Kcnip2, Kcnip3, Kcnip4, Kcnj10, Kcnj11, Kcnj12, Kcnj15, Kcnj16, Kcnj3, Kcnj6, Kcnk12, Kcnk13, Kcnk5, Kcnk6,
Kcnma1, Kcnmb4, Kcnn2, Kcnn4, Kcnq1, Kcnq2, Kcnq3, Kcnq4, Kcnq5, Kcns1, Kcns2, Kcns3, Kcnt1, Kctd1, Kctd10, Kctd11, Kctd12, Kctd13, Kctd15, Kctd17, Kctd18, Kctd2, Kctd20, Kctd21, Kctd3,
Kctd5, Kctd6, Kctd7, Kctd8, Kctd9, Kdelr1, Kdelr2, Kdelr3, Kdf1, Kdg4, Kdm1a, Kdm1b, Kdm2b, Kdm3a, Kdm3b, Kdm4a, Kdm4b, Kdm4c, Kdm4d, Kdm5a, Kdm5b, Kdm5c, Kdm6a, Kdm7a, Kdm8,
Kdsr, Keap1, Khdc4, Khdrbs1, Khdrbs2, Khnyn, Khsrp, Kiaa0100, Kiaa0895, Kiaa1522, Kidins220, Kif11, Kif13a, Kif13b, Kif15, Kif16b, Kif17, Kif18a, Kif1a, Kif1b, Kif1c, Kif20a, Kif20b, Kif21b, Kif22,
Kif23, Kif24, Kif26a, Kif26b, Kif2a, Kif2c, Kif3a, Kif3b, Kif3c, Kif5a, Kif5b, Kif7, Kif9, Kifap3, Kifbp, Kifc1, Kifc2, Kifc5b, Kin, Kirrel1, Kiss1r, Kit, Kitl, Kiz, Kl,
Klc1, Klc2, Klc3, Klc4, Klf10, Klf11, Klf13, Klf16, Klf2, Klf3, Klf4, Klf5, Klf7, Klf8, Klf9, Klhdc1, Klhdc10, Klhdc2, Klhdc3, Klhdc4, Klhdc8b, Klhdc9, Klhl11, Klhl12, Klhl13,
Klhl14, Klhl15, Klhl17, Klhl18, Klhl2, Klhl20, Klhl21, Klhl22, Klhl24, Klhl25, Klhl26, Klhl28, Klhl29, Klhl32, Klhl34, Klhl35, Klhl36, Klhl38, Klhl5, Klhl6, Klhl7, Klhl9, Klre1, Kmt2a, Kmt2b,
Kmt2e, Kmt5a, Kmt5b, Kmt5c, Knl1, Knop1, Knstrn, Kntc1, Kpna1, Kpna2, Kpna3, Kpna4, Kpnb1, Kptn, Krabd3, Kras, Krcc1, Kremen1, Kri1, Krit1, Krr1, Krt6a, Krt7, Krt8, Krt80,
Krtap4-25, Krtcap2, Ksr1, Ksr2, Kti12, Ktn1, Kxd1, Kyat1, L1td1, L3hypdh, L3mbtl2, L3mbtl3, Lacc1, Lactb, Lactb2, Lag3, Lalba, Lama1, Lama4, Lama5, Lamb1, Lamb2, Lamc1, Lamp1, Lamtor1,
Lamtor2, Lamtor4, Lamtor5, Lancl1, Lap3, Laptm4a, Laptm4b, Laptm5, Large1, Large2, Larp1, Larp1b, Larp4, Larp4b, Larp6, Larp7, Lars1, Lars2, Las1l, Lasp1, Lat2, Lats1, Lats2, Layn, Lbh,
Lbhd1, Lbr, Lbx1, Lca5, Lca5l, Lck, Lclat1, Lcmt1, Lcor, Lcorl, Lcp1, Ldaf1, Ldah, Ldb1, Ldha, Ldhb, Ldhc, Ldlr, Ldlrad3, Ldlrad4, Ldlrap1, Lef1, Lefty1, Lekr1, Lemd1,
Lemd2, Lemd3, Leng8, Leo1, Lepr, Leprot, Letm1, Letm2, Letmd1, Lfng, Lgals1, Lgals3, Lgals3bp, Lgals8, Lgals9, Lgi2, Lgi4, Lgmn, Lgr4, Lhfpl2, Lhfpl5, Lhfpl6, Lhfpl7, Lhpp, Lhx1,
Lhx2, Lhx3, Lhx5, Lhx9, Lias, Lif, Lifr, Lig1, Lig3, Lig4, Lima1, Limd1, Limd2, Limk1, Limk2, Lims1, Lims2, Lin28a, Lin37, Lin52, Lin54, Lin7c, Lin9, Lingo1, Lingo2,
Lins1, Lipe, Liph, Lipt1, Lipt2, Litaf, Lix1, Lix1l, Llgl1, Llgl2, Llph, Lman1, Lman2, Lman2l, Lmbr1, Lmbr1l, Lmbrd1, Lmbrd2, Lmcd1, Lmf1, Lmf2, Lmln, Lmna, Lmnb1, Lmnb2,
Lmntd1, Lmo2, Lmo4, Lmo7, Lmtk2, Lmtk3, Lnpep, Lnpk, Lnx1, Lnx2, Lonp1, Lonp2, Lonrf1, Lox, Loxl1, Loxl3, Loxl4, Lpar1, Lpar2, Lpar3, Lpar6, Lpcat3, Lpcat4, Lpgat1, Lpin1,
Lpin2, Lpin3, Lpl, Lpo, Lpp, Lratd1, Lrba, Lrch1, Lrch3, Lrch4, Lrfn1, Lrfn3, Lrfn4, Lrif1, Lrig1, Lrig2, Lrig3, Lrmda, Lrp1, Lrp10, Lrp11, Lrp12, Lrp2, Lrp3, Lrp4,
Lrp5, Lrp6, Lrp8, Lrpap1, Lrpprc, Lrr1, Lrrc1, Lrrc10b, Lrrc14, Lrrc18, Lrrc2, Lrrc20, Lrrc24, Lrrc27, Lrrc36, Lrrc3c, Lrrc40, Lrrc41, Lrrc42, Lrrc45, Lrrc46, Lrrc47, Lrrc4b, Lrrc51, Lrrc56,
Lrrc57, Lrrc58, Lrrc59, Lrrc61, Lrrc63, Lrrc75a, Lrrc8a, Lrrc8b, Lrrc8c, Lrrc8d, Lrrc9, Lrrcc1, Lrrfip1, Lrrfip2, Lrriq1, Lrriq3, Lrriq4, Lrrk1, Lrrk2, Lrrn1, Lrrn4, Lrrtm3, Lrsam1, Lrwd1, Lsg1,
Lsm1, Lsm10, Lsm11, Lsm12, Lsm14a, Lsm14b, Lsm2, Lsm3, Lsm4, Lsm5, Lsm6, Lsm7, Lsm8, Lsr, Lss, Lta4h, Ltbp4, Ltbr, Ltk, Ltn1, LTO1, Luc7l, Luc7l2, Luzp1, Ly6e,
Ly6g5b, Ly6g6c, Ly6g6d, Ly6g6e, Ly6h, Ly6k, Ly75, Lyar, Lyn, Lynx1, Lypd6, Lypla1, Lypla2, Lyrm1, Lyrm2, Lyrm4, Lyrm7, Lyrm9, Lyset, Lysmd1, Lysmd2, Lysmd3, Lyst, Lyzl4, Lzic,
Lztfl1, Lztr1, Lzts1, Lzts2, Lzts3, M1ap, M6pr, Mab21l3, Macf1, Macir, Maco1, Macrod1, Macrod2, Macroh2a1, Mad1l1, Mad2l1, Mad2l1bp, Mad2l2, Madd, Mael, Maf, Maf1, Mafa, Mafb, Maff,
Mafg, Mafk, Mageb16, Mageb18, Mageb3, Maged1, Maged2, Magi1, Magi2, Magi3, Magoh, Magohb, Maip1, Mal2, Mall, Malsu1, Malt1, Mamdc4, Maml2, Maml3, Mamld1, Mamstr, Man1a, Man1b1, Man1c1,
Man2a1, Man2a2, Man2b2, Man2c1, Manba, Manbal, Manea, Maneal, Manf, Mansc1, Map10, Map1a, Map1b, Map1lc3a, Map1lc3b, Map1s, Map2, Map2k1, Map2k2, Map2k3, Map2k4, Map2k5, Map2k6, Map2k7, Map3k1,
Map3k10, Map3k11, Map3k12, Map3k14, Map3k15, Map3k2, Map3k20, Map3k3, Map3k4, Map3k5, Map3k6, Map3k7, Map3k7cl, Map3k8, Map4, Map4k1, Map4k2, Map4k3, Map4k4, Map4k5, Map6, Map6d1, Map7, Map7d1, Map9,
Mapk1, Mapk10, Mapk11, Mapk12, Mapk13, Mapk14, Mapk1ip1, Mapk1ip1l, Mapk3, Mapk4, Mapk6, Mapk7, Mapk8, Mapk8ip2, Mapk8ip3, Mapk9, Mapkap1, Mapkapk2, Mapkapk3, Mapkapk5, Mapkbp1, Mapre1, Mapre2, Mapre3, Mapt,
Marchf2, Marchf3, Marchf5, Marchf6, Marchf7, Marchf8, Marchf9, Marcksl1, Marf1, Mark1, Mark2, Mark3, Mark4, Mars1, Mars2, Marveld1, Marveld3, Maskbp3, Masp2, Mast1, Mast2, Mast3, Mast4, Mastl, Mat2a,
Mat2b, Matcap1, Matk, Matn2, Matn3, Matn4, Matr3, Mau2, Mavs, Max, Mbd2, Mbd3, Mbd5, Mbd6, Mbip, Mblac1, Mblac2, Mbnl1, Mbnl2, Mbnl3, Mboat2, Mboat7, Mbp, Mbtd1, Mbtps1,
Mbtps2, Mcat, Mcc, Mccc1, Mcee, Mcf2, Mcf2l, Mcfd2, Mchr1, Mcl1, Mcm10, Mcm2, Mcm3, Mcm3ap, Mcm4, Mcm6, Mcm7, Mcm8, Mcmbp, Mcoln1, Mcph1, Mcrs1, Mctp1, Mctp2, Mcts1,
Mcts2, Mcur1, Mdc1, Mdfi, Mdh1, Mdh1b, Mdh2, Mdk, Mdm2, Mdm4, Mdn1, Mdp1, Me1, Me2, Me3, Mea1, Meaf6, Meak7, Mecom, Mecp2, Mecr, Med1, Med10, Med11, Med12,
Med12l, Med13, Med13l, Med14, Med15, Med16, Med17, Med18, Med20, Med21, Med24, Med25, Med26, Med27, Med28, Med29, Med30, Med31, Med4, Med6, Med7, Med8, Med9, Mef2a, Mef2b,
Mef2c, Mef2d, Megf10, Megf11, Megf6, Megf8, Megf9, Mei4, Meig1, Meioc, Meis1, Meis2, Meis3, Melk, Meltf, Memo1, Men1, Mepce, Mertk, Mesd, Met, Metap1d, Metap2, Metrnl, Mettl1,
Mettl13, Mettl15, Mettl16, Mettl17, Mettl18, Mettl2, Mettl21a, Mettl23, Mettl24, Mettl25, Mettl25b, Mettl26, Mettl28, Mettl3, Mettl4, Mettl5, Mettl8, Mettl9, Mex3a, Mex3b, Mex3c, Mex3d, Mfap1a, Mfap1b, Mfap2,
Mfap3, Mfap3l, Mfap4, Mff, Mfge8, Mfhas1, Mfn1, Mfn2, Mfng, Mfsd1, Mfsd11, Mfsd12, Mfsd6l, Mgat1, Mgat2, Mgat3, Mgat4a, Mgat4b, Mgat5, Mgat5b, Mgll, Mgme1, Mgmt, Mgrn1, Mgst2,
Mgst3, Mia2, Mia3, Mib1, Mib2, Mical1, Mical2, Micall1, Micall2, Micos10, Micos13, Micu1, Micu2, Mid1ip1, Mideas, Midn, Mief1, Mief2, Mien1, Mier1, Mier2, Mier3, Mif4gd, Miga2, Miip,
Mims1, Mims2, Minar1, Mindy1, Mindy2, Mindy3, Mindy4, Mios, Mipep, Mipol1, Mis12, Mis18a, Mis18bp1, Misfa, Mitd1, Mitf, Mix23, Mixl1, Mki67, Mkks, Mkln1, Mknk1, Mknk2, Mkrn1, Mkrn2,
Mkrn3, Mks1, Mkx, Mlec, Mlf1, Mlf2, Mlh1, Mlh3, Mlkl, Mllt1, Mllt10, Mllt11, Mllt3, Mllt6, Mlph, Mlst8, Mlx, Mlxip, Mlycd, Mmaa, Mmab, Mmachc, Mmadhc, Mmd, Mme,
Mmgt1, Mmgt2, Mmp11, Mmp14, Mmp15, Mmp17, Mmp2, Mmp24, Mmp25, Mmp27, Mmp28, Mmp7, Mmp9, Mms19, Mms22l, Mmut, Mn1, Mnat1, Mnd1, Mnmip1, Mnt, Mnx1, Moap1, Mob1a, Mob1b,
Mob2, Mob3a, Mob3b, Mob3c, Mob4, Mobp, Mocos, Mocs1, Mocs3, Mogat1, Mogat2, Mogs, Mon1b, Mon2, Morc2a, Morc3, Morf4l1, Morf4l2, Morn1, Morn2, Morn4, Morn5, Mosmo, Mospd2, Mospd3,
Mov10, Mpc1, Mpc2, Mpdu1, Mpg, Mphosph10, Mphosph6, Mphosph8, Mplkip, Mpnd, Mpp3, Mpp7, Mpped2, Mprip, Mpst, Mpv17, Mpv17l, Mpv17l2, Mpz, Mpzl1, Mpzl3, Mras, Mrc2, Mreg, Mrfap1,
Mrgbp, Mrgprb1, Mrgpre, Mrm3, Mrnip, Mroh1, Mroh5, Mroh6, Mroh8, Mrpl1, Mrpl10, Mrpl11, Mrpl12, Mrpl13, Mrpl14, Mrpl15, Mrpl16, Mrpl17, Mrpl18, Mrpl2, Mrpl20, Mrpl21, Mrpl23, Mrpl24, Mrpl27,
Mrpl28, Mrpl3, Mrpl30, Mrpl33, Mrpl34, Mrpl35, Mrpl36, Mrpl38, Mrpl39, Mrpl4, Mrpl40, Mrpl41, Mrpl42, Mrpl43, Mrpl44, Mrpl45, Mrpl46, Mrpl48, Mrpl49, Mrpl50, Mrpl51, Mrpl52, Mrpl53, Mrpl54, Mrpl55,
Mrpl58, Mrpl9, Mrps10, Mrps11, Mrps14, Mrps15, Mrps16, Mrps17, Mrps18a, Mrps18b, Mrps18c, Mrps2, Mrps21, Mrps22, Mrps23, Mrps24, Mrps25, Mrps26, Mrps27, Mrps30, Mrps31, Mrps33, Mrps34, Mrps35, Mrps5,
Mrps6, Mrps7, Mrps9, Mrrf, Mrs2, Mrtfa, Mrtfb, Mrto4, Ms4a4b, Ms4a7, Msantd1, Msantd2, Msantd3, Msc, Msh3, Msh5, Msh6, Msi2, Msl1, Msl2, Msl3l2, Msmo1, Msn, Msrb2, Msrb3,
Msto1, Msx1, Mt-Cyb, Mt1, Mt2, Mt3, Mta2, Mta3, Mtarc2, Mtbp, Mtch1, Mtch2, Mtcl1, Mtcl2, Mtcl3, Mtcp1, Mtdh, Mterf1a, Mterf2, Mterf3, Mterf4, Mtf1, Mtf2, Mtfr1l, Mtfr2,
Mtg1, Mtg2, Mthfd1, Mthfd1l, Mthfr, Mthfsd, Mthfsl, Mtif2, Mtif3, Mtln, Mtm1, Mtmr10, Mtmr12, Mtmr14, Mtmr2, Mtmr3, Mtmr4, Mtmr6, Mtmr9, Mtnap1, Mtnd1, Mtnd2, Mtnd5, Mtnr1a, Mtor,
Mtpap, Mtpn, Mtr, Mtres1, Mtrex, Mtrf1l, Mtrr, Mtss1, Mtss2, Mttp, Mturn, Mtus1, Mtus2, Mtx1, Mtx3, Muc1, Muc5ac, Mul1, Mus81, Mustn1, Mutyh, Mvb12a, Mvb12b, Mvd, Mvk,
Mvp, Mxd3, Mxd4, Mxi1, Mxra7, Mxra8, Myadm, Myadml2, Mybbp1a, Mybl2, Mybpc2, Myc, Mycbp, Mycbp2, Mycl, Mycn, Myct1, Mydgf, Myg1, Myh11, Myh14, Myh7b, Myh8, Myh9, Myl12a,
Myl12b, Myl3, Myl4, Myl6, Myl6b, Mylip, Mylk, Mylk3, Mylpf, Mymx, Mynn, Myo10, Myo18a, Myo19, Myo1b, Myo1c, Myo1d, Myo1e, Myo1h, Myo5a, Myo5b, Myo5c, Myo6, Myo9b, Myocd,
Myorg, Myrf, Mysm1, Myt1, Myt1l, Myzap, Mzf1, Mzt1, Mzt2, N4bp1, N4bp2, N4bp2l1, N4bp2l2, N4bp3, Naa12, Naa16, Naa20, Naa30, Naa35, Naa38, Naa40, Naa50, Naa60, Nab1, Nab2,
Nabp1, Nabp2, Nacc1, Nacc2, Nadk, Nadk2, Nadsyn1, Nae1, Naf1, Naga, Nagk, Naglu, Nagpa, Naip1, Naip6, Nampt, Nanog, Nanos1, Nanp, Nans, Nap1l1, Nap1l4, Nap1l5, Napa, Napb,
Napepld, Napg, Narf, Nars1, Nars2, Nasp, Nat10, Nat14, Nat2, Nat8f1, Nat8l, Nat9, Natd1, Nav1, Nav2, Naxd, Naxe, Nbas, Nbea, Nbeal1, Nbeal2, Nbn, Nbr1, Ncald, Ncam1,
Ncam2, Ncan, Ncapd2, Ncapg, Ncapg2, Ncaph, Ncaph2, Ncbp1, Ncbp2, Ncbp2as2, Ncbp3, Ncdn, Nceh1, Ncf1, Ncf2, Ncf4, Nck1, Nck2, Nckap1, Nckap5l, Nckipsd, Ncln, Ncoa1, Ncoa2, Ncoa4,
Ncoa5, Ncoa6, Ncoa7, Ncor2, Ncs1, Ncstn, Ndc1, Ndc80, Nde1, Ndel1, Ndfip1, Ndfip2, Ndor1, Ndrg1, Ndrg2, Ndrg3, Ndrg4, Ndufa1, Ndufa10, Ndufa11, Ndufa12, Ndufa13, Ndufa2, Ndufa3, Ndufa5,
Ndufa6, Ndufa7, Ndufa9, Ndufab1, Ndufaf1, Ndufaf2, Ndufaf3, Ndufaf4, Ndufaf5, Ndufaf6, Ndufaf7, Ndufaf8, Ndufb10, Ndufb2, Ndufb3, Ndufb4, Ndufb5, Ndufb6, Ndufb7, Ndufb8, Ndufb9, Ndufc1, Ndufc2, Ndufs1, Ndufs2,
Ndufs3, Ndufs4, Ndufs5, Ndufs6, Ndufs7, Ndufs8, Ndufv1, Ndufv2, Nebl, Necab2, Necab3, Necap1, Necap2, Nectin1, Nectin2, Nectin3, Nedd1, Nedd4, Nedd4l, Nedd8, Nedd9, Nefl, Negr1, Neil1, Nek10,
Nek11, Nek2, Nek3, Nek4, Nek5, Nek7, Nek8, Nek9, Nelfa, Nelfb, Nelfcd, Nelfe, Nell2, Nemf, Nemp1, Nemp2, Nenf, Nes, Neu1, Neu3, Neurl1a, Neurl1b, Neurl2, Neurl3, Neurl4,
Neurod1, Neurog1, Nexmif, Nexn, Nf1, Nf2, Nfam1, Nfasc, Nfat5, Nfatc2, Nfatc2ip, Nfatc3, Nfatc4, Nfe2l1, Nfe2l2, Nfia, Nfib, Nfic, Nfix, Nfkb1, Nfkb2, Nfkbia, Nfkbib, Nfkbid, Nfkbie,
Nfkbil1, Nfkbiz, Nfrkb, Nfs1, Nfu1, Nfx1, Nfya, Nfyb, Nfyc, Ngdn, Ngef, Ngrn, Nhej1, Nherf2, Nhlrc1, Nhlrc3, Nhs, Nhsl1, Niban2, Nid2, Nif3l1, Nifk, Nim1k, Nin, Ninj1,
Ninj2, Ninl, Nip7, Nipa2, Nipal2, Nipbl, Nipsnap1, Nipsnap2, Nipsnap3b, Nisch, Nit1, Nit2, Nkain3, Nkain4, Nkap, Nkapd1, Nkapl, Nkd1, Nkd2, Nkiras1, Nkiras2, Nkrf, Nktr, Nkx2-1, Nkx2-5,
Nkx3-2, Nle1, Nlgn2, Nlk, Nln, Nlrc4, Nlrp3, Nlrp4c, Nlrx1, Nmbr, Nmd3, Nme1, Nme2, Nme3, Nme4, Nme5, Nme6, Nme7, Nmi, Nmnat1, Nmnat2, Nmnat3, Nmrk1, Nmt1, Nnmt,
Nnt, Noa1, Noazfp, Nob1, Noc2l, Noc3l, Noc4l, Noct, Nod1, Nod2, Nodal, Nog, Nol10, Nol11, Nol12, Nol4, Nol4l, Nol6, Nol7, Nol8, Nol9, Nolc1, Nomo1, Nono, Nop10,
Nop14, Nop16, Nop2, Nop53, Nop56, Nop58, Nop9, Nopchap1, Nos1ap, Nosip, Nostrin, Notch1, Notch3, Notch4, Notum, Nova1, Nova2, Nox1, Nox4, Noxo1, Npas2, Npat, Npc1, Npc2, Npcd,
Npdc1, Npffr1, Npffr2, Nphp1, Nphp3, Nphp4, Npl, Nploc4, Npm3, Npnt, Nppc, Npr1, Nprl2, Nprl3, Nptn, Nptx2, Nptxr, Npy, Nqo1, Nqo2, Nr1d1, Nr1d2, Nr1h2, Nr1h3, Nr2c1,
Nr2c2, Nr2f1, Nr2f2, Nr2f6, Nr3c2, Nr4a1, Nr4a2, Nr4a3, Nr5a2, Nr6a1, Nradd, Nrarp, Nras, Nrbf2, Nrbp1, Nrcam, Nrdc, Nrde2, Nrep, Nrf1, Nrg2, Nrg4, Nrgn, Nrip1, Nrm,
Nrp1, Nrp2, Nrros, Nrsn1, Nrxn2, Nsa2, Nsd1, Nsd2, Nsd3, Nsfl1c, Nsg1, Nsg2, Nsl1, Nsmce1, Nsmce2, Nsmce3, Nsmce4a, Nsmf, Nsrp1, Nsun2, Nsun4, Nsun6, Nsun7, Nt5c2, Nt5c3,
Nt5dc1, Nt5dc3, Nt5e, Nt5m, Ntan1, Ntaq1, Ntf5, Nthl1, Ntmt1, Ntn1, Ntn3, Ntn4, Ntpcr, Ntrk2, Nuak1, Nuak2, Nub1, Nubp1, Nubp2, Nubpl, Nucb2, Nucks1, Nucleolin, Nudc, Nudcd2,
Nudcd3, Nudt1, Nudt13, Nudt14, Nudt15, Nudt17, Nudt18, Nudt19, Nudt2, Nudt3, Nudt4, Nudt5, Nudt8, Nudt9, Nuf2, Nufip1, Nufip2, Numb, Numbl, Nup133, Nup153, Nup155, Nup188, Nup205, Nup210,
Nup214, Nup35, Nup42, Nup43, Nup50, Nup54, Nup58, Nup85, Nup88, Nup93, Nupr1, Nus1, Nusap1, Nutf2, Nvl, Nwd1, Nxf1, Nxf2, Nxn, Nxpe2, Nxph3, Nxt2, Nyap1, Nynrin, Oacyl,
Oaf, Oard1, Oas2, Oasl1, Oasl2, Oat, Oaz1, Oaz2, Obi1, Obsl1, Ocel1, Ociad1, Ocln, Ocrl, Odad1, Odad3, Odad4, Odc1, Odf2, Odf2l, Odr4, Ofd1, Oga, Ogdh, Ogdhl,
Ogfod2, Ogfod3, Ogfr, Ogfrl1, Ogg1, Ogt, Oip5, Oit3, Ola1, Olfm1, Olfm3, Olfml2b, Oma1, Onecut1, Opa1, Opa3, Oplah, Opn3, Optc, Optn, Or12j3, Or2l13, Or2n1, Or4a77, Or4q3,
Or51l14, Or52a33, Or52n4, Or5ac17, Or5ac25, Or6c1b, Or6c38, Or6c3b, Or6c6, Or8k21, Or8k30, Or9r7, Orai1, Orai2, Orai3, Orc1, Orc2, Orc3, Orc4, Orc5, Ormdl1, Ormdl2, Ormdl3, Osbp2, Osbpl10,
Osbpl11, Osbpl1a, Osbpl2, Osbpl5, Osbpl6, Osbpl7, Osbpl8, Osbpl9, Oser1, Osgepl1, Osgin1, Osgin2, Osmr, Osr2, Ost4, Ostf1, Ostm1, Otc, Otop1, Otop2, Otub1, Otub2, Otud1, Otud3, Otud4,
Otud5, Otud6b, Otud7a, Otud7b, Otulin, Otulinl, Otx1, Ovca2, Oxa1l, Oxct1, Oxld1, Oxnad1, Oxr1, Oxsm, Oxsr1, P2rx4, P2rx5, P2rx7, P2ry1, P2ry2, P3h1, P3h2, P3h4, P4ha1, P4ha2,
P4hb, Pa2g4, Pabir1, Pabpc1, Pabpc4, Pabpc4l, Pabpn1, Pacc1, Pacrg, Pacrgl, Pacs1, Pacs2, Pacsin1, Pacsin2, Pacsin3, Padi3, Paf1, Pafah1b1, Pafah1b3, Pafah2, Pag1, Pagr1a, Paics, Paip1, Paip2,
Paip2b, Pak1ip1, Pak2, Pak4, Pak5, Pakap, Palb2, Pald1, Palld, Palm, Palm3, Palmd, Pals1, Pam, Pam16, Pan2, Pan3, Pank1, Pank2, Pank3, Pank4, Panx1, Paox, Papola, Papss1,
Paqr3, Paqr4, Paqr5, Paqr7, Paqr8, Pard3, Pard3b, Parg, Park7, Parl, Parm1, Parn, Parp11, Parp12, Parp2, Parp3, Parp4, Parp6, Parp9, Pars2, Parva, Parvb, Parvg, Pask, Patj,
Patl1, Patl2, Patz1, Pax5, Pax6, Paxbp1, Pbk, Pbld1, Pbld2, Pbrm1, Pbx1, Pbx2, Pbx3, Pbx4, Pcbd2, Pcbp1, Pcbp2, Pcbp3, Pcbp4, Pcca, Pccb, Pcdh1, Pcdh18, Pcdh7, Pcdh9,
Pcdhb16, Pcdhga3, Pcdhga4, Pcdhgb2, Pcdhgb4, Pcdhgb5, Pcdhgb6, Pcdhgc3, Pcdhgc4, Pced1b, Pcf11, Pcgf1, Pcgf2, Pcgf3, Pcgf5, Pcgf6, Pcid2, Pcif1, Pck2, Pclaf, Pclo, Pcmt1, Pcmtd1, Pcmtd2, Pcna,
Pcnp, Pcnt, Pcnx1, Pcnx3, Pcnx4, Pcolce, Pcolce2, Pcp4l1, Pcsk2, Pcsk4, Pcsk5, Pcsk7, Pcx, Pcyox1l, Pcyt1a, Pcyt2, Pdap1, Pdcd10, Pdcd11, Pdcd2, Pdcd2l, Pdcd5, Pdcd6ip, Pdcd7, Pde10a,
Pde12, Pde1a, Pde1b, Pde3b, Pde4a, Pde4b, Pde4c, Pde4d, Pde4dip, Pde5a, Pde7a, Pde7b, Pde8a, Pde8b, Pde9a, Pdf, Pdgfa, Pdgfb, Pdgfc, Pdgfd, Pdgfra, Pdgfrb, Pdha1, Pdhb, Pdhx,
Pdia3, Pdia4, Pdia5, Pdia6, Pdik1l, Pdk1, Pdk2, Pdk3, Pdk4, Pdlim1, Pdlim2, Pdlim3, Pdlim4, Pdlim7, Pdp1, Pdp2, Pdpk1, Pdpr, Pdrg1, Pds5a, Pds5b, Pdss1, Pdss2, Pdxdc1, Pdxk,
Pdzd11, Pdzd2, Pdzd8, Pdzk1, Pdzrn3, Pdzrn4, Pea15a, Peak1, Pear1, Pebp1, Pecam1, Pecr, Pef1, Peg12, Peli1, Pelp1, Pemt, Pepd, Pepf, Per1, Per2, Per3, Perp, Pes1, Pet100,
Pet117, Pex1, Pex10, Pex11a, Pex11b, Pex11g, Pex12, Pex13, Pex14, Pex16, Pex19, Pex26, Pex3, Pex5, Pex6, Pex7, Pfas, Pfdn2, Pfdn4, Pfdn5, Pfdn6, Pfkfb2, Pfkfb3, Pfkfb4, Pfkl,
Pfkp, Pfn1, Pfn2, Pfn4, Pgam1, Pgap1, Pgap2, Pgap3, Pgap4, Pgap6, Pgbd1, Pgbd5, Pgd, Pgghg, Pggt1b, Pgk1, Pgm2l1, Pgm3, Pgp, Pgpep1l, Pgrmc1, Pgrmc2, Pgs1, Phactr1, Phactr2,
Phactr4, Phax, Phb1, Phb2, Phc2, Phc3, Pheta1, Pheta2, Phf1, Phf12, Phf13, Phf14, Phf19, Phf20, Phf20l1, Phf21a, Phf21b, Phf23, Phf3, Phf5a, Phf7, Phf8, Phip, Phka1, Phkb,
Phkg2, Phlda1, Phlda3, Phldb1, Phldb2, Phlpp1, Phlpp2, Phospho1, Phox2a, Phpt1, Phrf1, Phtf1, Phtf2, Phxr4, Phyh, Phyhd1, Phyhipl, Phykpl, Pi4k2a, Pi4ka, Pi4kb, Pias1, Pias2, Pias3, Pias4,
Picalm, Pick1, Pid1, Pidd1, Pierce2, Piezo1, Piga, Pigb, Pigc, Pigf, Pigg, Pigk, Pigl, Pigm, Pign, Pigo, Pigp, Pigq, Pigs, Pigt, Pigu, Pigw, Pigx, Pigz, Pih1d1,
Pih1d2, Pik3c2a, Pik3c3, Pik3ca, Pik3cb, Pik3cd, Pik3cg, Pik3ip1, Pik3r1, Pik3r2, Pik3r3, Pik3r5, Pik3r6, Pikfyve, Pin4, Pink1, Pinlyp, Pip4k2a, Pip4k2b, Pip4k2c, Pip4p1, Pip4p2, Pip5k1a, Pip5k1b, Pip5k1c,
Pipox, Pisd, Pithd1, Pitpna, Pitpnb, Pitpnc1, Pitpnm1, Pitpnm2, Pitpnm3, Pitrm1, Pitx3, Pja2, Pjvk, Pkd1, Pkd2, Pkdcc, Pkia, Pkib, Pkig, Pkm, Pkn1, Pkn2, Pkn3, Pknox1, Pkp2,
Pkp3, Pkp4, Pla2g15, Pla2g2c, Pla2g4f, Pla2g5, Pla2g6, Plaa, Plaat1, Plag1, Plagl1, Plagl2, Plau, Plaur, Plbd1, Plbd2, Plcb1, Plcb3, Plcb4, Plcd3, Plcg1, Plcg2, Plch1, Plch2, Plcl1,
Plcl2, Plcxd1, Plcxd3, Pld3, Pld4, Plec, Plekha1, Plekha2, Plekha3, Plekha4, Plekha5, Plekha7, Plekha8, Plekhb1, Plekhb2, Plekhf2, Plekhg1, Plekhg2, Plekhg3, Plekhg5, Plekhh1, Plekhh3, Plekhm2, Plekhm3, Plekho1,
Plekho2, Plgrkt, Plin3, Plin5, Plk2, Plk3, Plk4, Pllp, Plod1, Plod2, Plod3, Plp2, Plpp1, Plpp3, Plpp4, Plpp5, Plpp6, Plrg1, Pls3, Plscr2, Plscr4, Plvap, Plxdc1, Plxdc2, Plxna3,
Plxnb1, Plxnb2, Plxnc1, Plxnd1, Pmepa1, Pmf1, Pmm2, Pmp22, Pmpca, Pmpcb, Pms1, Pms2, Pmvk, Pnisr, Pnkd, Pnma2, Pnma8b, Pnn, Pnp, Pnpla2, Pnpla3, Pnpla6, Pnpla7, Pnpla8, Pnpo,
Pnrc1, Pnrc2, Poc1a, Poc1b, Poc5, Podnl1, Podxl, Podxl2, Pofut1, Pofut2, Pofut4, Pogk, Poglut1, Poglut2, Pogz, Pold1, Pold2, Pold3, Pold4, Poldip2, Pole, Pole2, Pole3, Pole4, Polg,
Polg2, Polh, Poli, Polk, Polm, Poln, Polq, Polr1a, Polr1b, Polr1c, Polr1d, Polr1e, Polr1f, Polr1g, Polr1h, Polr1has, Polr2a, Polr2b, Polr2c, Polr2d, Polr2e, Polr2g, Polr2h, Polr2j, Polr2k,
Polr2l, Polr2m, Polr3a, Polr3b, Polr3c, Polr3d, Polr3e, Polr3f, Polr3g, Polr3gl, Polr3h, Polr3k, Pom121, Pomgnt1, Pomk, Pomp, Pomt1, Pon2, Pon3, Pop4, Pop5, Pop7, Popdc3, Por, Porcn,
Pot1a, Pot1b, Pou2af3, Pou2f1, Pou2f2, Pou4f1, Pou5f1, Pou6f1, Ppa2, Ppan, Ppara, Ppard, Pparg, Ppargc1b, Ppat, Ppcdc, Ppcs, Ppdpf, Ppfia1, Ppfia3, Ppfibp1, Ppfibp2, Pphln1, Ppib, Ppic,
Ppid, Ppie, Ppif, Ppig, Ppih, Ppil1, Ppil2, Ppil3, Ppil4, Ppil6, Ppip5k1, Ppl, Ppm1a, Ppm1b, Ppm1d, Ppm1e, Ppm1f, Ppm1g, Ppm1h, Ppm1k, Ppm1l, Ppm1m, Ppme1, Ppox, Ppp1ca,
Ppp1cb, Ppp1cc, Ppp1r10, Ppp1r11, Ppp1r12a, Ppp1r12b, Ppp1r12c, Ppp1r13b, Ppp1r13l, Ppp1r14a, Ppp1r14b, Ppp1r15a, Ppp1r15b, Ppp1r16a, Ppp1r16b, Ppp1r18, Ppp1r1b, Ppp1r2, Ppp1r21, Ppp1r26, Ppp1r35, Ppp1r36, Ppp1r36dn, Ppp1r37, Ppp1r3c,
Ppp1r3d, Ppp1r3e, Ppp1r3f, Ppp1r7, Ppp1r8, Ppp1r9a, Ppp1r9b, Ppp2ca, Ppp2cb, Ppp2r1a, Ppp2r2d, Ppp2r3a, Ppp2r3c, Ppp2r3d, Ppp2r5a, Ppp2r5b, Ppp2r5d, Ppp2r5e, Ppp3ca, Ppp3cb, Ppp3cc, Ppp3r1, Ppp4c, Ppp4r1, Ppp4r2,
Ppp4r3a, Ppp4r3b, Ppp4r4, Ppp6c, Ppp6r1, Pprc1, Ppt1, Ppt2, Pptc7, Ppwd1, Pqbp1, Pradc1, Praf2, Prc1, Prcc, Prcp, Prdm1, Prdm10, Prdm14, Prdm15, Prdm16, Prdm2, Prdm4, Prdm6, Prdm9,
Prdx1, Prdx2, Prdx3, Prdx5, Prdx6, Preb, Prelid1, Prelid2, Prelid3a, Prep, Prepl, Prex1, Prex2, Prickle1, Prickle2, Prickle3, Prickle4, Prim2, Prima1, Primpol, Prkaa1, Prkaa2, Prkab1, Prkab2, Prkaca,
Prkacb, Prkag1, Prkag2, Prkag3, Prkar1a, Prkar1b, Prkar2b, Prkca, Prkcd, Prkce, Prkcg, Prkch, Prkcsh, Prkcz, Prkd1, Prkd2, Prkd3, Prkdc, Prkn, Prkra, Prkrip1, Prkx, Prl2c2, Prmt3, Prmt5,
Prmt6, Prmt7, Prmt8, Prmt9, Prn, Prnp, Procr, Prodh, Prom2, Prorp, Prorsd1, Pros1, Proser1, Proser2, Proz, Prpf18, Prpf19, Prpf3, Prpf31, Prpf38a, Prpf38b, Prpf39, Prpf4, Prpf40a, Prpf40b,
Prpf4b, Prpf6, Prpf8, Prps1, Prps1l3, Prpsap1, Prpsap2, Prr11, Prr12, Prr13, Prr14, Prr14l, Prr15l, Prr18, Prr23a2, Prr23a3, Prr29, Prr3, Prrc1, Prrc2a, Prrc2b, Prrc2c, Prrg2, Prrt2, Prss36,
Prss41, Prss46, Prss48, Prss50, Prune2, Prx, Prxl2b, Prxl2c, Psd4, Psen1, Psen2, Psenen, Psip1, Pskh1, Psma1, Psma6, Psma7, Psmb2, Psmb3, Psmb4, Psmb5, Psmb6, Psmb7, Psmb8, Psmc1,
Psmc2, Psmc3, Psmc3ip, Psmc4, Psmc6, Psmd1, Psmd10, Psmd11, Psmd12, Psmd13, Psmd14, Psmd2, Psmd3, Psmd4, Psmd5, Psmd6, Psmd7, Psmd8, Psmd9, Psme1, Psme3, Psme3ip1, Psme4, Psmf1, Psmg1,
Psmg2, Psmg3, Psmg4, Psors1c2, Pspc1, Psph, Pstk, Pstpip1, Ptbp1, Ptbp2, Ptbp3, Ptcd1, Ptcd2, Ptcd3, Ptch1, Ptch2, Ptdss1, Ptdss2, Pten, Pter, Ptf1a, Ptger1, Ptger4, Ptges, Ptges2,
Ptges3, Ptgfrn, Ptgis, Ptgr1, Ptgr2, Ptgr3, Pthlh, Ptk2, Ptk2b, Ptk7, Ptma, Ptms, Ptn, Ptov1, Ptp4a1, Ptp4a2, Ptp4a3, Ptpa, Ptpdc1, Ptpn1, Ptpn11, Ptpn12, Ptpn13, Ptpn14, Ptpn2,
Ptpn21, Ptpn22, Ptpn23, Ptpn3, Ptpn4, Ptpn5, Ptpn6, Ptpn7, Ptpn9, Ptpra, Ptprb, Ptprd, Ptpre, Ptprg, Ptprj, Ptprk, Ptprm, Ptprn, Ptprn2, Ptprr, Ptprs, Ptpru, Ptprz1, Ptrh1, Ptrh2
